phosphatidylethanolamine flippase activity
Saccharomyces cerevisiae S288C, Gene Ontology annotations

Catalysis of the movement of phosphatidylethanolamine from the exoplasmic to the cytosolic leaflet of a membrane, using energy from the hydrolysis of ATP.

Identifier: GO:0090555
Synonyms: phosphatidylethanolamine flippase activity (exoplasmic to cytosolic leaflet)
Parent terms: is a glycerophospholipid flippase activity
Aspect: molecular function
Evidence codes: IDA direct assay; IGI genetic interaction; IMP mutant phenotype

Genes annotated directly (4):
- DNF1 (aminophospholipid-translocating P4-type ATPase DNF1): enables, IGI with DNF2 PMID:12631737; IGI with DNF2 PMID:17015438; IMP PMID:17015438; IDA PMID:22791719; 1 more
- DNF3 (aminophospholipid-translocating P4-type ATPase DNF3): enables, IGI with DRS2 PMID:16452632; IMP PMID:16452632
- DRS2 (aminophospholipid-translocating P4-type ATPase DRS2): enables, IGI with DNF3 PMID:16452632; IMP PMID:16452632
- NEO1 (aminophospholipid-translocating P4-type ATPase NEO1): enables, IDA PMID:34645814
